Organism: Homo sapiens
Source: ChEA3 tissue library, innate immunity
Content: genes co-expressed with the factor in samples of this tissue

Co-expressed genes (300):
RP11-448N11.3 AP000350.8 IGLVI-42 RP11-429G17.2 RP11-5C23.4 IGLVIV-53 OR4X7P GS1-466O4.2 RP11-31H15.2 RP11-434J24.3 RP11-510N19.3 RP11-313I2.13 RPL12P3 CYP3A54P RP11-218D6.3 RP13-60P5.2 LCE4A LL22NC03-23C6.15 MTND4LP16 RP11-666A1.7 RP11-993B23.1 RP11-359P18.5 RP11-42L13.2 RP11-467L19.6 ABC12-47043100G14.2
AC005042.1 AC005176.1 AC006499.9 AC007322.5 AC008622.1 AC008641.1 AC009121.1 AC009947.5 AC010086.5 AC010141.8 AC010518.2 AC011380.1 AC012363.1 AC015818.6 AC016734.1 AC017019.1 AC018902.1 AC022210.1 AC026449.1 AC055866.1 AC069499.1 AC073130.2 AC087499.8 AC091304.1 AC098784.1
AC104581.1 AC105009.1 AC126407.1 AC137675.1 AL049872.1 AL135842.1 AL138751.1 AL158839.1 AL356135.1 AP001506.1 AP001888.1 BPY2DP BRK1P2 BTG4P1 CDY11P CDY19P CDY8P CH17-184J24.2 CH17-184J24.3 CH17-184J24.4 CH17-184J24.5 CH17-220P3.1 CH17-220P3.2 CH17-220P3.3 COX6B1P7
CR759815.1 CR847794.1 CT476828.1 CT476828.10 CT476828.12 CT476828.13 CT476828.14 CT476828.15 CT476828.16 CT476828.17 CT476828.18 CT476828.19 CT476828.2 CT476828.23 CT476828.24 CT476828.25 CT476828.3 CT476828.4 CT476828.6 CT476828.7 CT476828.8 CT476828.9 CTD-2026D23.1 CTD-2031P19.4 CYP3A137P
CYP4A43P DUX4L1 DUX4L2 DUX4L3 DUX4L5 DUX4L6 FAM197Y1P FCF1P9 GPM6BP1 GPM6BP2 GPM6BP3 GU182339.6 GU182343.5 GU182353.5 GU182354.3 GU182354.5 GU182355.5 GU182358.3 HSFY6P HSFY7P HSFY8P IGHD1-1 IGHD1-14 IGHD1-20 IGHD1-26
IGHD1-7 IGHD1OR15-1A IGHD1OR15-1B IGHD2-21 IGHD3OR15-3A IGHD3OR15-3B IGHD4-11 IGHD4-17 IGHD4-23 IGHD4-4 IGHD4OR15-4A IGHD4OR15-4B IGHD5-12 IGHD5-18 IGHD5-24 IGHD5-5 IGHD5OR15-5A IGHD5OR15-5B IGHD6-13 IGHD6-19 IGHD6-25 IGHD6-6 IGHD7-27 IGHV1OR16-2 IGHVII-15-1
IGHVII-40-1 IGHVII-53-1 IGHVII-67-1 IGHVIII-22-2 IGHVIII-25-1 IGHVIII-26-1 IGHVIII-5-1 IGKV2-36 KRTAP19-11P KRTAP5-14P KRTAP9-10P KRTAP9-11P LA16C-60G3.5 MICG MTCO1P35 MTND1P12 NMTRS-TGA3-1 OR2U2P OR8I4P PLA2G12AP2 PRAMEF28P RAB9AP5 RP1-138A5.2 RP1-232L24.5 RP1-37N7.7
RP1-52J10.9 RP1-60G11.1 RP1-66C13.2 RP1-85D24.4 RP1-91N13.1 RP11-1236K1.11 RP11-139F9.1 RP11-1437A8.7 RP11-143N13.3 RP11-144A16.5 RP11-145M9.2 RP11-147B8.3 RP11-157B13.10 RP11-167H9.1 RP11-175M2.1 RP11-17E15.1 RP11-1J4.1 RP11-23E10.5 RP11-23E10.7 RP11-244B22.7 RP11-248E9.1 RP11-248E9.4 RP11-279O22.1 RP11-284H12.1 RP11-289I10.3
RP11-295P22.3 RP11-303G3.10 RP11-309H21.4 RP11-324E6.8 RP11-32B5.4 RP11-356K22.1 RP11-370P15.1 RP11-373F14.1 RP11-386D6.3 RP11-390C19.1 RP11-395E19.5 RP11-432M8.4 RP11-441G8.1 RP11-453N3.7 RP11-467N20.11 RP11-467N20.6 RP11-467N20.8 RP11-468N14.3 RP11-468N14.8 RP11-483E23.12 RP11-529J17.5 RP11-536C10.17 RP11-536C10.22 RP11-536P16.11 RP11-536P16.3
RP11-539E17.3 RP11-552E4.4 RP11-552J9.13 RP11-564H18.1 RP11-573C10.1 RP11-575N15.1 RP11-586K12.5 RP11-586K12.7 RP11-686N4.1 RP11-726G23.6 RP11-762J3.1 RP11-790L1.3 RP11-89M20.1 RP13-177J6.1 RP13-177J6.2 RP3-433G13.1 RP4-608O15.3 RP4-655C5.7 RP4-813F11.3 RP5-1174J21.1 RP5-905H7.6 RP6-14C6.3 RP6-166C19.16 RP6-166C19.17 RP6-166C19.18
RP6-166C19.20 RP6-166C19.23 RPL37P21 RPL41P1 RPL41P5 RPS28P8 RPS29P28 ELOCP10 ELOCP15 ELOCP34 ELOCP4 ELOCP8 TEX28P1 TEX28P2 TRBD1 TRBV8-1 TRDD1 TRDD2 TRDD3 TRIM60P10Y TRIM60P8Y TSPY16P TSPY18P TSPY19P TSPY21P
TSPY24P TSPY7P USP9YP18 USP9YP22 USP9YP24 USP9YP5 USP9YP8 WI2-1043J20.1 YWHAEP2 ZNF736P2Y ZNF736P4Y ZNF736P5Y AL137164.1 CTC-457E21.7 RP11-192I24.1 RP11-443C10.3 RP11-90P16.2 RP4-730D4.1 RP6-29D12.2 ZYXP1 OR2AS2P RP1-197O17.3 RP11-944L7.6 RP13-177J6.4 AC004386.3

Transcription factor: TGIF2LX (TGFB induced factor homeobox 2 like X-linked)
